Organism: Saccharomyces cerevisiae
Source: YeastEnrichr library GO Cellular Component 2018
Set type: genes annotated to a Gene Ontology cellular component

Genes (42):
CST9, CTF4, DDC1, DMC1, HED1, HOP1, HOP2, LCD1, MCD1, MEI4, MEI5, MND1, MOT1, MRC1, MSH2, MSH4, MSH5, NDT80, PDS5, PPH3, PSY2, RAD50, RAD51, RAD52, RAP1,
REC102, REC104, REC107, REC114, REC8, RFA1, RFA2, RFA3, SAE3, SCC2, SKI8, SMT3, SPO11, SPO16, SPO22, TOF1, UBC9

Gene list: nuclear chromosome (GO:0000228)
